# TAF1 (TATA-box binding protein associated factor 1)

Organism: Homo sapiens
Source: TransmiR v3, ChIP-seq

Level 1: binding at a predicted promoter (245):
hsa-let-7a-2 hsa-mir-100 hsa-mir-10392 hsa-mir-10393 hsa-mir-10394 hsa-mir-10395 hsa-mir-10396a hsa-mir-10397 hsa-mir-10399 hsa-mir-10400 hsa-mir-10522 hsa-mir-10523 hsa-mir-10526 hsa-mir-11401 hsa-mir-1179 hsa-mir-1184-1 hsa-mir-1184-2 hsa-mir-1184-3 hsa-mir-1205 hsa-mir-1206 hsa-mir-1207 hsa-mir-12114 hsa-mir-12115 hsa-mir-12119 hsa-mir-12120
hsa-mir-12121 hsa-mir-12122 hsa-mir-12125 hsa-mir-12127 hsa-mir-12128 hsa-mir-12129 hsa-mir-12130 hsa-mir-12132 hsa-mir-12133 hsa-mir-12135 hsa-mir-12136 hsa-mir-122 hsa-mir-1225 hsa-mir-1234 hsa-mir-1250 hsa-mir-125b-1 hsa-mir-1268b hsa-mir-1271 hsa-mir-1282 hsa-mir-1285-2 hsa-mir-129-2 hsa-mir-1301 hsa-mir-1302-10 hsa-mir-1302-2 hsa-mir-1302-3
hsa-mir-1302-9 hsa-mir-144 hsa-mir-149 hsa-mir-1538 hsa-mir-1843 hsa-mir-190a hsa-mir-1913 hsa-mir-195 hsa-mir-197 hsa-mir-203b hsa-mir-2052 hsa-mir-219a-1 hsa-mir-221 hsa-mir-222 hsa-mir-23a hsa-mir-24-2 hsa-mir-26a-1 hsa-mir-27a hsa-mir-2861 hsa-mir-3085 hsa-mir-3124 hsa-mir-3143 hsa-mir-3166 hsa-mir-3178 hsa-mir-3180-1
hsa-mir-3180-2 hsa-mir-3180-3 hsa-mir-3180-4 hsa-mir-3180-5 hsa-mir-3183 hsa-mir-3184 hsa-mir-3188 hsa-mir-3190 hsa-mir-3195 hsa-mir-3199-1 hsa-mir-3202-1 hsa-mir-320b-1 hsa-mir-335 hsa-mir-338 hsa-mir-342 hsa-mir-34a hsa-mir-3648-2 hsa-mir-3649 hsa-mir-3650 hsa-mir-3661 hsa-mir-3664 hsa-mir-3665 hsa-mir-3666 hsa-mir-3678 hsa-mir-374a
hsa-mir-374b hsa-mir-378e hsa-mir-3908 hsa-mir-3913-1 hsa-mir-3913-2 hsa-mir-3919 hsa-mir-3921 hsa-mir-3928 hsa-mir-3960 hsa-mir-3975 hsa-mir-421 hsa-mir-4304 hsa-mir-4309 hsa-mir-4322 hsa-mir-4323 hsa-mir-4429 hsa-mir-4437 hsa-mir-4439 hsa-mir-4442 hsa-mir-4444-2 hsa-mir-4464 hsa-mir-4465 hsa-mir-4466 hsa-mir-4477a hsa-mir-4486
hsa-mir-4496 hsa-mir-4501 hsa-mir-4507 hsa-mir-4508 hsa-mir-4513 hsa-mir-4514 hsa-mir-4516 hsa-mir-451a hsa-mir-4520-2 hsa-mir-4522 hsa-mir-4537 hsa-mir-4538 hsa-mir-4539 hsa-mir-455 hsa-mir-4634 hsa-mir-4638 hsa-mir-4660 hsa-mir-4665 hsa-mir-4667 hsa-mir-4669 hsa-mir-4672 hsa-mir-4674 hsa-mir-4678 hsa-mir-4683 hsa-mir-4692
hsa-mir-4697 hsa-mir-4710 hsa-mir-4712 hsa-mir-4713 hsa-mir-4716 hsa-mir-4726 hsa-mir-4731 hsa-mir-4732 hsa-mir-4733 hsa-mir-4734 hsa-mir-4736 hsa-mir-4737 hsa-mir-4746 hsa-mir-4754 hsa-mir-4757 hsa-mir-4767 hsa-mir-4794 hsa-mir-4796 hsa-mir-4802 hsa-mir-497 hsa-mir-5002 hsa-mir-5004 hsa-mir-5087 hsa-mir-5093 hsa-mir-5188
hsa-mir-5194 hsa-mir-545 hsa-mir-548ae-1 hsa-mir-548b hsa-mir-548f-3 hsa-mir-548o hsa-mir-548v hsa-mir-551a hsa-mir-5586 hsa-mir-563 hsa-mir-564 hsa-mir-568 hsa-mir-5692c-2 hsa-mir-5693 hsa-mir-5696 hsa-mir-5698 hsa-mir-570 hsa-mir-5703 hsa-mir-5787 hsa-mir-604 hsa-mir-606 hsa-mir-6073 hsa-mir-6077 hsa-mir-6080 hsa-mir-6083
hsa-mir-6089-1 hsa-mir-6090 hsa-mir-6129 hsa-mir-6131 hsa-mir-639 hsa-mir-6499 hsa-mir-651 hsa-mir-6511a-2 hsa-mir-6529 hsa-mir-657 hsa-mir-661 hsa-mir-663a hsa-mir-670 hsa-mir-6726 hsa-mir-6730 hsa-mir-6731 hsa-mir-6754 hsa-mir-6770-2 hsa-mir-6772 hsa-mir-6788 hsa-mir-6799 hsa-mir-6815 hsa-mir-6833 hsa-mir-6859-2 hsa-mir-6880
hsa-mir-7-2 hsa-mir-7112 hsa-mir-7155 hsa-mir-718 hsa-mir-7845 hsa-mir-7846 hsa-mir-8076 hsa-mir-8078 hsa-mir-873 hsa-mir-876 hsa-mir-9-1 hsa-mir-9-2 hsa-mir-935 hsa-mir-938 hsa-mir-9718 hsa-mir-9851 hsa-mir-9898 hsa-mir-9899 hsa-mir-9903 hsa-mir-9986

Level 2: binding at a promoter supported by high-throughput data (843):
hsa-mir-542, hsa-mir-6892, hsa-mir-7854, hsa-mir-6779, hsa-mir-591, hsa-mir-6511b-2, hsa-mir-6895, hsa-mir-4766, hsa-mir-4444-1, hsa-mir-3163, hsa-mir-3133, hsa-mir-558, hsa-mir-4446, hsa-mir-5690, hsa-mir-5192, hsa-mir-1227, hsa-mir-3117, hsa-mir-5094, hsa-mir-125a, hsa-mir-6864, hsa-mir-6894, hsa-mir-6773, hsa-mir-6070, hsa-mir-135a-2, hsa-mir-3138,
hsa-mir-6804, hsa-mir-7847, hsa-mir-6511b-1, hsa-mir-6845, hsa-mir-7110, hsa-mir-1293, hsa-mir-647, hsa-mir-7-3, hsa-mir-6830, hsa-mir-6883, hsa-mir-6872, hsa-mir-3616, hsa-mir-2467, hsa-mir-1251, hsa-mir-761, hsa-mir-6755, hsa-mir-4691, hsa-mir-6786, hsa-mir-636, hsa-mir-618, hsa-mir-4699, hsa-mir-3662, hsa-mir-1302-11, hsa-mir-4458, hsa-mir-224,
hsa-mir-7704, hsa-mir-3116-1, hsa-mir-4259, hsa-mir-548o-2, hsa-mir-3615, hsa-mir-5706, hsa-mir-5572, hsa-mir-1291, hsa-mir-6729, hsa-mir-941-3, hsa-mir-4800, hsa-mir-4785, hsa-mir-6844, hsa-mir-1200, hsa-mir-6739, hsa-mir-6125, hsa-mir-4263, hsa-mir-3158-1, hsa-mir-6831, hsa-mir-4747, hsa-mir-2909, hsa-mir-6740, hsa-mir-1908, hsa-mir-3940, hsa-mir-548ao,
hsa-mir-4774, hsa-mir-6783, hsa-mir-3064, hsa-mir-4482, hsa-mir-101-2, hsa-mir-551b, hsa-mir-183, hsa-mir-500a, hsa-mir-6777, hsa-mir-6802, hsa-mir-6751, hsa-mir-6124, hsa-mir-642a, hsa-mir-4782, hsa-mir-4706, hsa-mir-3684, hsa-mir-548c, hsa-mir-1276, hsa-mir-6513, hsa-mir-586, hsa-mir-614, hsa-mir-365b, hsa-mir-616, hsa-mir-4723, hsa-mir-644a,
hsa-mir-548s, hsa-mir-6854, hsa-mir-6756, hsa-mir-550a-2, hsa-mir-429, hsa-mir-30d, hsa-mir-1273f, hsa-mir-623, hsa-mir-5587, hsa-mir-3657, hsa-mir-4797, hsa-mir-550a-3, hsa-mir-6842, hsa-mir-4258, hsa-mir-1229, hsa-mir-7706, hsa-mir-562, hsa-mir-3690-1, hsa-mir-301a, hsa-mir-6838, hsa-mir-9-3, hsa-mir-555, hsa-mir-548t, hsa-mir-4688, hsa-mir-4720,
hsa-mir-6745, hsa-mir-548bb, hsa-mir-6778, hsa-mir-943, hsa-mir-574, hsa-mir-6816, hsa-let-7g, hsa-mir-6856, hsa-mir-6500, hsa-mir-6824, hsa-mir-1178, hsa-mir-7162, hsa-mir-3122, hsa-mir-6505, hsa-mir-3126, hsa-mir-5582, hsa-mir-5091, hsa-mir-1255b-2, hsa-mir-6775, hsa-mir-6511a-1, hsa-mir-1243, hsa-mir-1244-4, hsa-mir-6859-3, hsa-mir-3605, hsa-mir-6790,
hsa-let-7e, hsa-mir-8064, hsa-mir-3120, hsa-mir-6504, hsa-mir-3128, hsa-mir-6832, hsa-mir-107, hsa-mir-1322, hsa-mir-4435-1, hsa-mir-8073, hsa-mir-5585, hsa-mir-548u, hsa-mir-4727, hsa-mir-6850, hsa-mir-6865, hsa-mir-6721, hsa-mir-18a, hsa-mir-6743, hsa-mir-5000, hsa-mir-922, hsa-mir-218-1, hsa-mir-1244-1, hsa-mir-423, hsa-mir-491, hsa-mir-1284,
hsa-mir-6506, hsa-mir-4784, hsa-mir-8057, hsa-mir-1289-1, hsa-mir-320b-2, hsa-mir-5010, hsa-mir-4306, hsa-mir-92b, hsa-mir-3656, hsa-mir-6747, hsa-mir-6768, hsa-mir-4775, hsa-let-7a-1, hsa-mir-23b, hsa-mir-4676, hsa-mir-5591, hsa-mir-1287, hsa-mir-1825, hsa-mir-6891, hsa-mir-8085, hsa-mir-6759, hsa-mir-99b, hsa-mir-548am, hsa-mir-620, hsa-mir-3688-2,
hsa-mir-3658, hsa-mir-6717, hsa-mir-3652, hsa-mir-6835, hsa-mir-6801, hsa-mir-4648, hsa-mir-4755, hsa-mir-583, hsa-mir-4744, hsa-mir-98, hsa-mir-577, hsa-mir-3912, hsa-mir-4725, hsa-mir-6780a, hsa-mir-2116, hsa-mir-3200, hsa-mir-378j, hsa-mir-6873, hsa-mir-4721, hsa-mir-1294, hsa-mir-548l, hsa-mir-711, hsa-mir-3173, hsa-mir-4764, hsa-mir-4434,
hsa-mir-7114, hsa-mir-22, hsa-mir-608, hsa-mir-1273g, hsa-mir-6770-1, hsa-mir-450a-1, hsa-mir-6079, hsa-mir-1204, hsa-mir-130a, hsa-mir-575, hsa-mir-6862-2, hsa-mir-4459, hsa-mir-940, hsa-mir-5688, hsa-mir-26b, hsa-mir-6767, hsa-mir-4452, hsa-mir-4803, hsa-mir-4742, hsa-mir-6820, hsa-mir-3939, hsa-mir-3613, hsa-mir-125b-2, hsa-mir-600, hsa-mir-3198-1,
hsa-mir-4504, hsa-mir-92a-1, hsa-mir-760, hsa-mir-483, hsa-mir-4500, hsa-mir-4511, hsa-mir-3179-4, hsa-mir-7705, hsa-mir-181b-1, hsa-mir-484, hsa-mir-638, hsa-mir-3161, hsa-mir-6732, hsa-mir-5584, hsa-mir-4470, hsa-mir-4793, hsa-mir-30b, hsa-mir-182, hsa-mir-569, hsa-mir-4519, hsa-mir-96, hsa-mir-5189, hsa-mir-181a-1, hsa-mir-191, hsa-mir-3618,
hsa-mir-4799, hsa-mir-6870, hsa-mir-5190, hsa-mir-4654, hsa-mir-6821, hsa-mir-1305, hsa-mir-548aa-2, hsa-mir-101-1, hsa-mir-365a, hsa-mir-4659a, hsa-mir-5095, hsa-mir-6741, hsa-mir-4677, hsa-mir-6810, hsa-mir-3909, hsa-mir-4735, hsa-let-7c, hsa-mir-566, hsa-mir-5687, hsa-mir-4540, hsa-mir-1245a, hsa-mir-33a, hsa-mir-6860, hsa-mir-5088, hsa-mir-3973,
hsa-mir-26a-2, hsa-mir-3134, hsa-mir-6515, hsa-mir-6736, hsa-mir-375, hsa-mir-214, hsa-mir-4257, hsa-mir-7-1, hsa-mir-3691, hsa-mir-6841, hsa-mir-658, hsa-mir-4427, hsa-mir-3140, hsa-mir-452, hsa-mir-505, hsa-mir-148a, hsa-mir-4476, hsa-mir-553, hsa-mir-1233-1, hsa-mir-627, hsa-mir-5003, hsa-mir-7109, hsa-mir-1302-4, hsa-mir-6886, hsa-mir-7856,
hsa-mir-8072, hsa-mir-769, hsa-mir-378g, hsa-mir-6727, hsa-mir-345, hsa-mir-3164, hsa-mir-548n, hsa-mir-6728, hsa-mir-6853, hsa-mir-378a, hsa-mir-6857, hsa-mir-6734, hsa-mir-941-5, hsa-mir-19b-1, hsa-mir-6812, hsa-mir-199a-1, hsa-mir-4763, hsa-mir-561, hsa-mir-99a, hsa-mir-6885, hsa-mir-193a, hsa-mir-4771-2, hsa-mir-7974, hsa-mir-339, hsa-mir-6792,
hsa-mir-4449, hsa-mir-4684, hsa-mir-624, hsa-mir-4729, hsa-mir-2277, hsa-mir-3192, hsa-mir-1224, hsa-mir-4438, hsa-mir-664b, hsa-mir-30c-1, hsa-mir-6882, hsa-mir-6855, hsa-mir-4666a, hsa-mir-1233-2, hsa-mir-140, hsa-mir-6787, hsa-mir-4655, hsa-mir-6823, hsa-mir-6879, hsa-mir-25, hsa-mir-3132, hsa-mir-486-1, hsa-mir-210, hsa-mir-2278, hsa-mir-8082,
hsa-mir-4664, hsa-mir-4292, hsa-mir-141, hsa-mir-6766, hsa-mir-4440, hsa-mir-5187, hsa-mir-7851, hsa-mir-155, hsa-mir-146b, hsa-mir-6509, hsa-mir-1254-1, hsa-mir-1262, hsa-mir-4435-2, hsa-mir-1255a, hsa-mir-6762, hsa-mir-579, hsa-mir-4447, hsa-mir-4756, hsa-mir-648, hsa-mir-630, hsa-mir-3160-1, hsa-mir-200b, hsa-mir-148b, hsa-let-7f-2, hsa-mir-3611,
hsa-mir-450a-2, hsa-mir-15a, hsa-mir-4777, hsa-mir-1306, hsa-mir-6825, hsa-mir-4728, hsa-mir-632, hsa-mir-7976, hsa-mir-588, hsa-mir-548aq, hsa-mir-3198-2, hsa-mir-30a, hsa-mir-640, hsa-mir-548al, hsa-mir-1537, hsa-mir-590, hsa-mir-2110, hsa-let-7b, hsa-mir-7106, hsa-mir-4641, hsa-mir-5581, hsa-mir-1281, hsa-mir-6797, hsa-mir-378d-2, hsa-mir-4534,
hsa-mir-3646, hsa-mir-4999, hsa-mir-766, hsa-mir-130b, hsa-mir-3175, hsa-mir-6748, hsa-mir-499a, hsa-mir-6774, hsa-mir-4473, hsa-mir-6834, hsa-mir-6770-3, hsa-mir-3155a, hsa-mir-5089, hsa-mir-3191, hsa-mir-3680-1, hsa-mir-10a, hsa-mir-3115, hsa-mir-146a, hsa-mir-4499, hsa-mir-4640, hsa-mir-7107, hsa-mir-4503, hsa-let-7i, hsa-mir-1248, hsa-mir-6803,
hsa-mir-103a-2, hsa-mir-6875, hsa-mir-5006, hsa-mir-4707, hsa-mir-8077, hsa-mir-1226, hsa-mir-576, hsa-mir-6848, hsa-mir-941-1, hsa-mir-4515, hsa-mir-6811, hsa-mir-6818, hsa-mir-3655, hsa-mir-4750, hsa-mir-4506, hsa-mir-4765, hsa-mir-1304, hsa-mir-548ac, hsa-mir-6851, hsa-mir-4317, hsa-mir-4786, hsa-mir-1278, hsa-mir-676, hsa-mir-664a, hsa-mir-93,
hsa-mir-4668, hsa-mir-3651, hsa-mir-548ar, hsa-mir-454, hsa-mir-6840, hsa-mir-6081, hsa-mir-933, hsa-mir-4632, hsa-mir-181b-2, hsa-mir-6846, hsa-mir-4526, hsa-mir-106b, hsa-mir-3130-2, hsa-mir-628, hsa-mir-4647, hsa-mir-1266, hsa-mir-5009, hsa-mir-5589, hsa-mir-4320, hsa-mir-6750, hsa-mir-4315-2, hsa-mir-4520-1, hsa-mir-6752, hsa-mir-4695, hsa-mir-548k,
hsa-mir-609, hsa-mir-3193, hsa-mir-6764, hsa-mir-626, hsa-mir-4498, hsa-mir-635, hsa-mir-4795, hsa-mir-6738, hsa-mir-3926-1, hsa-mir-4453, hsa-mir-4448, hsa-mir-3936, hsa-mir-320a, hsa-mir-548d-1, hsa-mir-877, hsa-mir-548p, hsa-mir-4804, hsa-mir-3916, hsa-mir-6781, hsa-mir-1290, hsa-mir-2355, hsa-mir-874, hsa-mir-548e, hsa-mir-7113, hsa-mir-5090,
hsa-mir-580, hsa-mir-6763, hsa-mir-3177, hsa-mir-1539, hsa-mir-4315-1, hsa-mir-8066, hsa-mir-6871, hsa-mir-4685, hsa-mir-1285-1, hsa-mir-6769a, hsa-mir-6719, hsa-mir-5699, hsa-mir-611, hsa-mir-6789, hsa-mir-6512, hsa-mir-15b, hsa-mir-6771, hsa-mir-200c, hsa-mir-6784, hsa-mir-625, hsa-mir-641, hsa-mir-6878, hsa-mir-4635, hsa-mir-6881, hsa-mir-762,
hsa-mir-3677, hsa-mir-4749, hsa-mir-20a, hsa-mir-503, hsa-mir-4730, hsa-mir-4681, hsa-mir-6514, hsa-mir-4653, hsa-mir-4469, hsa-mir-33b, hsa-mir-4633, hsa-mir-3176, hsa-mir-3179-1, hsa-mir-4518, hsa-mir-6859-1, hsa-mir-3146, hsa-mir-6165, hsa-mir-5682, hsa-mir-4658, hsa-mir-3653, hsa-mir-6075, hsa-mir-501, hsa-mir-6133, hsa-mir-6501, hsa-mir-450b,
hsa-mir-198, hsa-mir-571, hsa-mir-3941, hsa-mir-597, hsa-mir-6793, hsa-mir-3157, hsa-mir-6785, hsa-mir-6776, hsa-mir-643, hsa-mir-16-2, hsa-mir-589, hsa-mir-4690, hsa-mir-1292, hsa-mir-5196, hsa-mir-3692, hsa-mir-6826, hsa-mir-578, hsa-mir-4424, hsa-mir-3620, hsa-mir-1273c, hsa-mir-135b, hsa-mir-1915, hsa-mir-6869, hsa-mir-605, hsa-mir-1303,
hsa-mir-6782, hsa-mir-4779, hsa-mir-6868, hsa-mir-6798, hsa-mir-4644, hsa-mir-3609, hsa-mir-1277, hsa-mir-4523, hsa-mir-550a-1, hsa-mir-3170, hsa-mir-3607, hsa-mir-6735, hsa-mir-324, hsa-mir-6749, hsa-mir-3667, hsa-mir-4724, hsa-mir-548an, hsa-mir-5588, hsa-mir-6893, hsa-mir-200a, hsa-mir-6852, hsa-mir-181a-2, hsa-mir-556, hsa-mir-4639, hsa-mir-3145,
hsa-mir-532, hsa-mir-362, hsa-mir-5697, hsa-mir-3152, hsa-mir-607, hsa-mir-4781, hsa-mir-4738, hsa-mir-629, hsa-mir-8075, hsa-mir-3929, hsa-mir-3165, hsa-mir-193b, hsa-mir-941-4, hsa-mir-6884, hsa-mir-185, hsa-mir-6889, hsa-mir-361, hsa-mir-28, hsa-mir-6757, hsa-mir-6780b, hsa-mir-4441, hsa-mir-6836, hsa-mir-4687, hsa-mir-4467, hsa-mir-425,
hsa-mir-17, hsa-mir-6796, hsa-mir-194-2, hsa-mir-95, hsa-mir-3610, hsa-mir-4489, hsa-mir-4745, hsa-mir-4700, hsa-mir-1183, hsa-mir-203a, hsa-mir-4308, hsa-mir-4422, hsa-mir-1273d, hsa-mir-340, hsa-mir-6742, hsa-mir-548aw, hsa-mir-744, hsa-mir-6876, hsa-mir-3679, hsa-mir-1180, hsa-mir-3125, hsa-mir-30c-2, hsa-mir-3917, hsa-mir-6809, hsa-mir-4636,
hsa-mir-5001, hsa-mir-186, hsa-mir-6890, hsa-mir-2276, hsa-mir-1270, hsa-mir-6132, hsa-mir-4743, hsa-mir-6508, hsa-mir-6862-1, hsa-mir-5047, hsa-mir-4751, hsa-mir-500b, hsa-mir-6806, hsa-mir-567, hsa-mir-7111, hsa-mir-937, hsa-mir-4769, hsa-mir-6814, hsa-mir-559, hsa-mir-4673, hsa-mir-3162, hsa-mir-6753, hsa-mir-3922, hsa-mir-3944, hsa-mir-3680-2,
hsa-mir-31, hsa-mir-3136, hsa-mir-613, hsa-mir-199a-2, hsa-mir-5096, hsa-mir-3181, hsa-mir-3621, hsa-mir-612, hsa-mir-4657, hsa-mir-4753, hsa-mir-4326, hsa-mir-1236, hsa-mir-4474, hsa-mir-1288, hsa-mir-4722, hsa-mir-16-1, hsa-mir-6877, hsa-mir-4479, hsa-mir-671, hsa-mir-4663, hsa-mir-3614, hsa-mir-4646, hsa-mir-3199-2, hsa-mir-8086, hsa-mir-4517,
hsa-mir-6843, hsa-mir-30e, hsa-mir-502, hsa-mir-6817, hsa-mir-4295, hsa-mir-1295b, hsa-mir-424, hsa-mir-6822, hsa-mir-7161, hsa-mir-19a, hsa-mir-1228, hsa-mir-7703, hsa-mir-3150a, hsa-mir-548at, hsa-mir-1252, hsa-mir-192, hsa-mir-4741, hsa-mir-941-2, hsa-mir-6839, hsa-mir-619, hsa-mir-581, hsa-mir-548au, hsa-mir-6837, hsa-mir-6733, hsa-mir-617,
hsa-mir-887, hsa-mir-4709, hsa-mir-3137, hsa-mir-6819, hsa-mir-3127, hsa-mir-8063, hsa-mir-634, hsa-mir-6861, hsa-mir-765, hsa-mir-3671, hsa-mir-621, hsa-mir-3606, hsa-mir-223, hsa-mir-554, hsa-mir-548j, hsa-mir-1238, hsa-mir-187, hsa-mir-301b, hsa-mir-4762, hsa-mir-4312, hsa-mir-3153, hsa-mir-6827, hsa-mir-6888, hsa-mir-4421, hsa-mir-4651,
hsa-mir-24-1, hsa-mir-4428, hsa-mir-6737, hsa-mir-6800, hsa-mir-6874, hsa-mir-5590, hsa-mir-3942, hsa-mir-27b, hsa-mir-660, hsa-mir-6847, hsa-mir-942, hsa-mir-32, hsa-mir-939, hsa-mir-544b, hsa-mir-637, hsa-mir-548as, hsa-mir-1909, hsa-mir-4748, hsa-mir-3121, hsa-mir-3189, hsa-mir-659, hsa-mir-6805, hsa-mir-3654, hsa-mir-142, hsa-mir-6807,
hsa-mir-1343, hsa-mir-601, hsa-mir-4761, hsa-mir-1296, hsa-mir-21, hsa-let-7d, hsa-mir-6761, hsa-mir-6866, hsa-let-7f-1, hsa-mir-3171, hsa-mir-1914, hsa-mir-151a, hsa-mir-4485, hsa-mir-7108, hsa-mir-3139, hsa-mir-6758, hsa-mir-6502, hsa-mir-4758, hsa-mir-1181, hsa-mir-582, hsa-mir-4642, hsa-mir-4297, hsa-mir-548a-3, hsa-mir-6516, hsa-mir-4701,
hsa-mir-1307, hsa-mir-4512, hsa-mir-4714, hsa-mir-593, hsa-mir-103a-1, hsa-mir-598, hsa-mir-6849, hsa-let-7a-3, hsa-mir-8055, hsa-mir-128-1, hsa-mir-3174, hsa-mir-188, hsa-mir-3619, hsa-mir-7150, hsa-mir-3144, hsa-mir-1256, hsa-mir-4680, hsa-mir-3142
